WT1-AS (WT1 antisense RNA)
Homo sapiens, LncTarD

Positively regulated targets (4):
- AKT1 (AKT serine/threonine kinase 1): Malignant glioma, ceRNA(miR-494-3p), AKT signaling pathway(+); PMID 32419643
- FOXN2 (forkhead box N2): Cervical cancer, ceRNA(miR-203a-5p), cell growth(-);cell migration(-);cell invasion(-); PMID 30720155
- MIR203A (microRNA 203a): Papillary thyroid carcinoma, cell proliferation(-); PMID 32021456
- TP53 (tumor protein p53): Cervical squamous cell carcinoma, cell proliferation(-); PMID 31694597

Negatively regulated targets (3):
- MAPK1 (mitogen-activated protein kinase 1): Gastric cancer, cell proliferation(-);cell invasion(-); PMID 26449525
- TGFB1 (transforming growth factor beta 1): Non-small cell lung cancer, cell stemness(-); PMID 32349718
- WT1 (WT1 transcription factor): Hepatocellular carcinoma, transcriptional regulation, chemoresistance(-);apoptosis process(+);JAK/STAT signaling pathway(-); PMID 26462627
